# ZNF578 (zinc finger protein 578)

Organism: Homo sapiens
Source: ChEA3 tissue library, endocrine glands
Content: genes co-expressed with the factor in samples of this tissue

Co-expressed genes (300):
HTATSF1P1, TPM4P1, TAT, CDH15, H2AC1, VENTX, RP11-257K9.8, MYOG, CCDC38, AL360294.1, LPO, RP11-43P5.1, PRAME, CACNG2, RP11-290O12.1, RP1-27O5.3, ZNF345, HMGN1P14, LUZP4, HYAL4, RP11-592N21.1, RBM20, RP11-29O13.1, LMOD3, FAM162B,
ZNF732, IL40, SUSD5, GPC2, TP63, YWHAQP5, RPSAP74, LINC03042, EMX2, ANP32BP3, SLC25A48, KCNJ15, OTC, RBM8B, CELF4, GALR1, CTSLP2, FPGT-TNNI3K, IL10, CNKSR2, FGF23, NPM1P39, MOGAT3, CPEB1, RP11-762H8.2,
DPEP3, COL19A1, NPM1P25, P2RX7, CCR6, MGAT4EP, CYP2C19, RP1-34L19.1, PRRG3, EEF1A1P31, HNF4A, RP11-452D2.2, CDH8, RP11-82H13.2, AC007040.11, NPAP1, LIPH, DCAF4L2, CHRNE, DLX6, FTH1P20, TRIM13, PLD5, HIF3A, RP11-680E19.1,
CYLC2, DNAJC5G, RP11-111M22.2, NPFF, ATP6V1B1, RP11-266L9.1, TBX6, NEURL1, RP11-349N19.2, SLC25A21, ADRB1, GPR85, LYPD4, AC008686.1, DIS3L, RPS24P13, AC115617.2, DNAI4, RPGRIP1, ZNF490, TEN1-CDK3, BACH2, NPIPB4, DDX4, RBFOX3,
ST6GALNAC1, RP5-890O15.3, KLRK1, UPK1B, RPSAP29, RP11-492D6.3, ZBTB8A, SPATA22, NPFFR1, RPL6P25, FAM133A, UBTFL9, SCN11A, FBXO45, UBTFL11, SLC3A1, ZNF98, ATP6AP1L, RP3-499B10.3, SMIM31, DMBT1L1, AC000367.1, VAV1, CFAP251, CABP4,
DNAAF6, CCDC158, ARL4A, SENP7, STK31, IL12B, ESRRB, TERB1, MARCHF6, CHST5, CCDC27, FLG2, RPS6P21, RPSAP53, SRGAP1, CASP14, KAT7, HOXB7, NHSL1, RP11-6B6.3, RP11-1113L8.6, KNL1, PCDHGA10, ZIC1, AIPL1,
AARD, RP11-113I24.1, SINHCAFP3, ARID5B, C3orf70, RPL5P34, ARL4AP1, RP11-307L3.2, RPS4XP9, SLA2, RP11-462B18.1, ARSG, RPS6KA6, CSPG4P12, TPM3P9, SLC6A20, IL5RA, LRRC74B, KLB, GRIN2B, GANC, ARL11, TPI1P1, ARL17B, SFT2D3,
RP1-89D4.1, REEP1, KSR2, CXorf58, RPL23AP62, NPM1P35, CCDC13, MLLT3, TUBA5P, AC073055.2, ZSCAN22, SLC2A4, GMFB, AL353898.1, LAMB4, C19orf67, RASGEF1B, HSPD1P11, TRIM23, SEPTIN12, ITPRIPL1, HEPACAM, APELA, TCP11, NUGGC,
RP11-603B24.1, SALL4, SPIB, GRIN2A, DDX50P2, RP11-467L19.8, RP5-1107A17.2, ENSAP1, RP11-218E15.1, RPL23AP28, HERC2P7, HORMAD1, CDH19, TCAM1P, LPAR4, LPAR3, RP11-560B16.5, OR8B6P, TCL1B, GARIN1B, PCDHB17P, OR13C3, HORMAD2, RPL12P34, NANOS3,
RP11-295H24.3, GPR35, SPO11, ACTG1P19, GNMT, RP11-1072N2.2, RPS3AP1, RP11-123M21.2, GABARAPL3, RP11-366M4.17, RP11-138H8.4, OR3A1, CH17-270A2.2, SPMIP8, SLC8A3, MTHFD2P1, LRRC37A9P, RP13-580B18.2, DNMT3L, PAX3, RPS24P17, SMC1B, OR8B7P, CTC-539A10.7, SOHLH2,
CPAP, AC098831.4, HMGA1P3, MRPS31, DRC7, RP11-65N13.6, SRGAP2B, AC006509.7, RPSAP18, RNF122, ZNF566, MTMR8, AC009302.2, RP3-514P16.1, RP11-694O4.1, STAG3L2, DRGX, RP11-567M21.3, FHP1, GABRP, MYADML, PTGIR, ORC6, RP11-134E15.2, SEPSECS,
FHIT, PPP5D1P, RP13-492C18.2, MAEL, PEX11A, LRRTM2, EFNA5, KCNMB1, AC074019.2, HNRNPA3P12, ENOX1, ASB8, ARHGEF26, DNAL1, ETFBKMT, CTC-340A15.1, DNAJC28, SYNGR4, BUB1, ADAMTS4, PRG4, IL12RB1, SPATA4, LINC00933, B3GAT2
